negative regulation of interleukin-2 production
Canis lupus familiaris, Gene Ontology annotations

Any process that stops, prevents, or reduces the frequency, rate, or extent of interleukin-2 production.

Identifier: GO:0032703
Synonyms: down regulation of interleukin-2 production; down-regulation of interleukin-2 production; downregulation of interleukin-2 production; negative regulation of IL-2 production
Parent terms: is a negative regulation of cytokine production; is a regulation of interleukin-2 production
Regulates: negatively regulates interleukin-2 production
Aspect: biological process
Evidence codes: IEA electronic annotation

Genes annotated directly: involved in, IEA (13):
- FOXP3 (forkhead box P3)
- PRNP (prion protein)
- CD34 (CD34 molecule)
- HAVCR2 (hepatitis A virus cellular receptor 2)
- VSIG4 (V-set and immunoglobulin domain containing 4)
- TBX21 (T-box transcription factor 21)
- HOMER3 (homer scaffold protein 3)
- PTPRC (protein tyrosine phosphatase receptor type C)
- GBP1 (guanylate binding protein 1)
- GPR174 (G protein-coupled receptor 174)
- ZFP36 (ZFP36 ring finger protein)
- NR1H4 (nuclear receptor subfamily 1 group H member 4)
- NAV3 (neuron navigator 3)
